Gene list: GOBP_NEGATIVE_REGULATION_OF_ALCOHOL_BIOSYNTHETIC_PROCESS
Species: Mus musculus
Database: MSigDB 2026.2.Mm, GO biological process
Description: negative regulation of alcohol biosynthetic process
Exact source: GO:1902931

Members (14):
- Apoe (apolipoprotein E)
- Bmp2 (bone morphogenetic protein 2)
- Bmp5 (bone morphogenetic protein 5)
- Chlsn (cholesin)
- Dkk3 (dickkopf WNT signaling pathway inhibitor 3)
- Erlin1 (ER lipid raft associated 1)
- Erlin2 (ER lipid raft associated 2)
- Idi2 (isopentenyl-diphosphate delta isomerase 2)
- Insig1 (insulin induced gene 1)
- Isyna1 (myo-inositol 1-phosphate synthase A1)
- Marchf6 (membrane associated ring-CH-type finger 6)
- Plek (pleckstrin)
- Prkg1 (protein kinase, cGMP-dependent, type I)
- Rest (RE1-silencing transcription factor)
